Alpha-beta T Cell Activation (GO:0046631)
Homo sapiens, Enrichr library GO Biological Process 2026

Set type: genes annotated to a Gene Ontology biological process
Resource: http://www.geneontology.org/

Genes (24):
- NKG7 (natural killer cell granule protein 7)
- HLA-E (major histocompatibility complex, class I, E)
- BAG6 (BAG cochaperone 6)
- LGALS9 (galectin 9)
- CD44 (CD44 molecule (IN blood group))
- STOML2 (stomatin like 2)
- CD3E (CD3 epsilon subunit of T-cell receptor complex)
- ANXA1 (annexin A1)
- HLA-A (major histocompatibility complex, class I, A)
- CD247 (CD247 molecule)
- INS (insulin)
- CD3G (CD3 gamma subunit of T-cell receptor complex)
- CLEC2B (C-type lectin domain family 2 member B)
- CDH26 (cadherin 26)
- CD3D (CD3 delta subunit of T-cell receptor complex)
- CLEC2A (C-type lectin domain family 2 member A)
- RSAD2 (radical S-adenosyl methionine domain containing 2)
- CLEC2D (C-type lectin domain family 2 member D)
- PTCRA (pre T cell antigen receptor alpha)
- NCR3 (natural cytotoxicity triggering receptor 3)
- KLRF1 (killer cell lectin like receptor F1)
- LCK (LCK proto-oncogene, Src family tyrosine kinase)
- CLEC4A (C-type lectin domain family 4 member A)
- NCR3LG1 (natural killer cell cytotoxicity receptor 3 ligand 1)
